Muckle-Wells Syndrome
Homo sapiens, DisGeNET, curated associations

UMLS: C0268390
Class: Disease or Syndrome

Associated genes (5):
- NLRP3 (NLR family pyrin domain containing 3): score 0.80; CTD, GENOMICS_ENGLAND, ORPHANET, UNIPROT; 10 papers
- ZEB2 (zinc finger E-box binding homeobox 2): score 0.40; GENOMICS_ENGLAND; 1 papers
- MME (membrane metalloendopeptidase): score 0.30; CTD; 1 papers
- PLCG2 (phospholipase C gamma 2): score 0.30; CTD; 0 papers
- NLRC4 (NLR family CARD domain containing 4): score 0.30; CTD; 0 papers
